Term: ICD10:C7
Species: Homo sapiens
Database: DISEASES (Jensen lab), knowledge channel; confidence from 1 to 5

Genes annotated directly (3):
- CDC73 (cell division cycle 73): confidence 5, MedlinePlus
- SMARCA4 (SWI/SNF related BAF chromatin remodeling complex subunit ATPase 4): confidence 5, MedlinePlus
- SMARCB1 (SWI/SNF related BAF chromatin remodeling complex subunit B1): confidence 5, MedlinePlus

Genes annotated directly: confidence 4, AmyCo (7):
- CALCB (calcitonin related polypeptide beta)
- APOA4 (apolipoprotein A4)
- PRL (prolactin)
- CHGB (chromogranin B)
- CALCA (calcitonin related polypeptide alpha)
- APOE (apolipoprotein E)
- APCS (amyloid P component, serum)
